# GPI anchor phospholipase C activity

Organism: Homo sapiens
Source: Gene Ontology annotations
Aspect: molecular function
Evidence codes: IDA direct assay; IEA electronic annotation; ISS sequence or structural similarity

Catalysis of the reaction: glycoprotein phosphatidylinositol + H2O = phosphatidate + glycoprotein inositol, by cleavage of the  first phosphodiester bond between the phosphate and glycerol.

Genes annotated directly (3):
- GDPD2 (glycerophosphodiester phosphodiesterase domain containing 2): enables, IDA (part of negative regulation of extracellular matrix disassembly; occurs in plasma membrane; has input PLAUR; directly negatively regulates enzyme activator activity) PMID:28849762; IDA (part of negative regulation of cell-matrix adhesion; occurs in plasma membrane; has input PLAUR; directly negatively regulates cell-matrix adhesion mediator activity) PMID:28849762; IDA (has input CNTFR) PMID:31932351; IDA (has input TRABD2B; has input TRABD2A) PMID:35182431; 1 more
- GDPD4 (glycerophosphodiester phosphodiesterase domain containing 4): enables, IDA (has input TRABD2B; has input TRABD2A; part of protein localization to plasma membrane raft) PMID:35182431; IEA
- GDPD5 (glycerophosphodiester phosphodiesterase domain containing 5): enables, ISS; IEA

Identifier: GO:0140335
Synonyms: glycoprotein phospholipase C activity; glycosylphosphatidyl inositol-anchor protein phospholipase C activity; GPI-PLC activity
Parent terms: is a C-type glycerophospholipase activity
